# KDELR3

Organism: Homo sapiens
Source: Enrichr library BioPlex 2017
Set type: proteins that physically interact with the named protein or belong to its complex
Resource: http://bioplex.hms.harvard.edu/

Genes (16):
- AGPAT3 (1-acylglycerol-3-phosphate O-acyltransferase 3)
- ALG8 (ALG8 alpha-1,3-glucosyltransferase)
- DPEP2 (dipeptidase 2)
- INTS12 (integrator complex subunit 12)
- LPAR6 (lysophosphatidic acid receptor 6)
- LPCAT3 (lysophosphatidylcholine acyltransferase 3)
- MBOAT7 (membrane bound acylglycerophosphatidylinositol O-acyltransferase MBOAT7)
- NAXD (NAD(P)HX dehydratase)
- PCDH20 (protocadherin 20)
- SLC22A9 (solute carrier family 22 member 9)
- SLC4A2 (solute carrier family 4 member 2)
- SPPL2B (signal peptide peptidase like 2B)
- SYP (synaptophysin)
- TLCD4 (TLC domain containing 4)
- TMEM171 (transmembrane protein 171)
- VSIG4 (V-set and immunoglobulin domain containing 4)
